# increased alimentary system tumor incidence

Organism: Mus musculus
Source: Mouse Genome Informatics, Mammalian Phenotype annotations of single-gene genotypes

greater than the expected number of tumors originating in the alimentary system in a given population in a given time period

Genes whose perturbation gives this phenotype (1):
- Pax6 (paired box 6): Pax6<Sey-4H>/Pax6<+> PMID:17660683

Further genes annotated to more specific terms (64):
Pole, Htatip2, Pten, Ctnnb1, Rcbtb2, Gnai2, Msh2, Rassf1, Mlh1, Helq, Rnf20, Tff1, Ltbp4, Tnk1, Tpx2, Apc, Men1, Bap1, Bub1b, Il10, Nlrp6, Tgfb1, Atp2c1, Fem1a, Muc2,
Pold1, A4gnt, Cdx2, Ptprt, Nudt1, B3gnt6, Cdkn2a, Mdm2, Trp53, Nfe2l2, Msh3, Smad3, Fpr2, Atp2a2, Smad4, Per2, Smurf2, Gast, Kit, Ppard, Ndrg2, Tlr2, Gpx7, Sirt2, Ptch1,
Trp53inp1, Tmigd1, Tes, Pinx1, Ssbp2, Dcc, Tcf7, Nuak2, Sgo1, Gon4l, Lig4, Msh6, Lzts1, Stk11

Identifier: MP:0010292
Synonyms: increased alimentary system tumour incidence
Parent terms: is a abnormal digestive system morphology; is a increased organ/body region tumor incidence
Child terms with annotated genes: increased esophageal papilloma incidence (3); increased tongue tumor incidence (1); increased gastrointestinal tumor incidence (59); increased salivary gland tumor incidence (4)
